Organism: Aspergillus nidulans FGSC A4
Source: Gene Ontology annotations
Aspect: cellular component
Further genes annotated only to more specific terms: 373
Evidence codes: IEA electronic annotation

Genes annotated directly (1):
- ANIA_03933 (DNA-directed RNA polymerase I core subunit RPA135): part of, IEA

GO term: intracellular protein-containing complex
A protein-containing complex located intracellularly.
Identifier: GO:0140535
Parent terms: is a protein-containing complex
Child terms with annotated genes: ubiquitin ligase complex (71); proteasome complex (35); cytosolic tRNA wobble base thiouridylase complex (1); fatty acid synthase complex (10); proteasome core complex (15); cAMP-dependent protein kinase complex (3); CAAX-protein geranylgeranyltransferase complex (2); calcineurin complex (2); protein kinase CK2 complex (3); sulfite reductase complex (NADPH) (2); aminoacyl-tRNA synthetase multienzyme complex (5); proteasome core complex, alpha-subunit complex (7); TRAPP complex (11); CCR4-NOT complex (8); CCR4-NOT core complex (6); RNA polymerase complex (71); glutamyl-tRNA(Gln) amidotransferase complex (3); BLOC complex (2); protein acetyltransferase complex (42); ubiquitin conjugating enzyme complex (4); mannosyltransferase complex (16); nucleotide-activated protein kinase complex (4); guanyl-nucleotide exchange factor complex (10); ribonuclease H2 complex (3); vacuolar transporter chaperone complex (2); elongator holoenzyme complex (6); RNA cap binding complex (7); TOR complex (8); DNA polymerase complex (14); methionine adenosyltransferase complex (1); nonhomologous end joining complex (4); Cdc42 GTPase complex (1); cytosolic [4Fe-4S] assembly targeting complex (5); protein folding chaperone complex (13); endonuclease complex (19); MUB1-RAD6-UBR2 ubiquitin ligase complex (1); RSP5-BUL ubiquitin ligase complex (1); RPB4-RPB7 complex (1)
